# synaptic vesicle cycle

Organism: Bos taurus
Source: Gene Ontology annotations
Aspect: biological process
Evidence codes: IEA electronic annotation

A biological process in which synaptic vesicles are loaded with neurotransmitters, move to the active zone, exocytose and are then recycled via endocytosis, ultimately leading to reloading with neurotransmitters.

Genes annotated directly (2):
- SYN1 (synapsin I): involved in, IEA
- SYN2 (synapsin II): involved in, IEA

Further genes annotated to more specific terms (65):
- CDH2 (cadherin 2)
- SYT1 (synaptotagmin 1)
- SNAP47 (synaptosome associated protein 47)
- OTOF (otoferlin)
- AP3M2 (adaptor related protein complex 3 subunit mu 2)
- OPHN1 (oligophrenin 1)
- DNM2 (dynamin 2)
- AP2A2 (adaptor related protein complex 2 subunit alpha 2)
- STXBP2 (syntaxin binding protein 2)
- SYNJ1 (synaptojanin 1)
- RPH3AL (rabphilin 3A like (without C2 domains))
- SNAP25 (synaptosome associated protein 25)
- DNM1 (dynamin 1)
- STON1 (stonin 1)
- DNAJC6 (DnaJ heat shock protein family (Hsp40) member C6)
- STX19 (syntaxin 19)
- AP2B1 (adaptor related protein complex 2 subunit beta 1)
- SNCA (synuclein alpha)
- VAMP2 (vesicle associated membrane protein 2)
- SNAP29 (synaptosome associated protein 29)
- SNCG (synuclein gamma)
- RPH3A (rabphilin 3A)
- AP3B2 (adaptor related protein complex 3 subunit beta 2)
- ITSN1 (intersectin 1)
- STXBP1 (syntaxin binding protein 1)
- ATP6V1D (ATPase H+ transporting V1 subunit D)
- PPFIA3 (PTPRF interacting protein alpha 3)
- HSPA8 (heat shock protein family A (Hsp70) member 8)
- SYNJ2 (synaptojanin 2)
- MX2 (MX dynamin like GTPase 2)
- GIT1 (GIT ArfGAP 1)
- CPLX4 (complexin 4)
- ATP6V1G1 (ATPase H+ transporting V1 subunit G1)
- ATP6V0A1 (ATPase H+ transporting V0 subunit a1)
- ATP6V0D1 (ATPase H+ transporting V0 subunit d1)
- ATP6V0A4 (ATPase H+ transporting V0 subunit a4)
- RAB3A (RAB3A, member RAS oncogene family)
- SNCB (synuclein beta)
- PACSIN1 (protein kinase C and casein kinase substrate in neurons 1)
- SLC17A7 (solute carrier family 17 member 7)
- CADPS2 (calcium dependent secretion activator 2)
- ATP6V1C1 (ATPase H+ transporting V1 subunit C1)
- UNC13C (unc-13 homolog C)
- NLGN3 (neuroligin 3)
- ATP6V1G3 (ATPase H+ transporting V1 subunit G3)
- AP3D1 (adaptor related protein complex 3 subunit delta 1)
- RIMS1 (regulating synaptic membrane exocytosis 1)
- SYNDIG1 (synapse differentiation inducing 1)
- CPLX3 (complexin 3)
- SV2A (synaptic vesicle glycoprotein 2A)
- ATP6V1H (ATPase H+ transporting V1 subunit H)
- SYT8 (synaptotagmin 8)
- MX1 (MX dynamin like GTPase 1)
- ATP6V1G2 (ATPase H+ transporting V1 subunit G2)
- FCHO2 (FCH and mu domain containing endocytic adaptor 2)
- SCRIB (scribble planar cell polarity protein)
- CPLX2 (complexin 2)
- SLC32A1 (solute carrier family 32 member 1)
- CADPS (calcium dependent secretion activator)
- SLC18A2 (solute carrier family 18 member A2)
- BSN (bassoon presynaptic cytomatrix protein)
- CPLX1 (complexin 1)
- STX1B (syntaxin 1B)
- BLOC1S6 (biogenesis of lysosomal organelles complex 1 subunit 6)
- SLC17A6 (solute carrier family 17 member 6)

Identifier: GO:0099504
Parent terms: is a establishment of localization in cell; is a vesicle-mediated transport in synapse
Child terms with annotated genes: synaptic vesicle exocytosis (25); synaptic vesicle recycling (27); synaptic vesicle clustering (6); synaptic vesicle lumen acidification (9); neurotransmitter loading into synaptic vesicle (4)
